# CID2350207

Organism: Homo sapiens
Source: DGIdb

Targets (9):
- SMN1 (survival of motor neuron 1, telomeric): DTC
- SMN2 (survival of motor neuron 2, centromeric): DTC
- KMT2A (lysine methyltransferase 2A): DTC
- GLP1R (glucagon like peptide 1 receptor): DTC
- MEN1 (menin 1): DTC
- RAB9A (RAB9A, member RAS oncogene family): DTC
- NPC1 (NPC intracellular cholesterol transporter 1): DTC
- TP53 (tumor protein p53): DTC
- HSD17B10 (hydroxysteroid 17-beta dehydrogenase 10): DTC
